Organism: Homo sapiens
Source: Harmonizome dataset CTD Gene-Chemical Interactions
Set type: chemical
Association: gene-chemical associations by manual literature curation
Measurement: association by literature curation

Genes (15):
CASP3, CASP9, CXCL1, CXCL2, CXCL8, HBEGF, IFNB1, JAK1, MAPK1, MAPK3, PRKCD, SLC11A2, STAT1, TF, TNF

Gene set: vanadium pentoxide
Link: http://ctdbase.org/detail.go?type=chem&acc=C066075
